Gene list: TG(18:1(9Z)/22:5(7Z,10Z,13Z,16Z,19Z)/18:4(6Z,9Z,12Z,15Z))
Species: Homo sapiens
Database: Harmonizome dataset HMDB Metabolites of Enzymes
Link: http://www.hmdb.ca/metabolites/HMDB50255
Set type: metabolite
Association: protein-metabolite associations by manual literature curation
Measurement: association by literature curation

Genes (34):
PNLIPRP2, CPT1A, CES1, CPT1B, LIPC, LIPA, PLB1, LIPF, APOA5, MOGAT2, CETP, LPL, APOB, SLC27A1, DGAT2, MOGAT1, MGLL, PNLIP, LIPE, P4HB, CPT2, LIPG, CD36, MOGAT3, APOE,
DGAT1, APOA4, CEL, PNPLA3, APOA1, MTTP, PNPLA4, APOC3, PNLIPRP1
